Organism: Arabidopsis thaliana
Source: Gene Ontology annotations
Aspect: biological process
Evidence codes: IMP mutant phenotype

Genes annotated directly (2):
- AT1G26800 (RING/U-box superfamily protein): involved in, IMP PMID:29087340
- BAG1 (BCL-2-associated athanogene 1): acts upstream of or within, IMP PMID:27343446

GO term: cytoplasm protein quality control by the ubiquitin-proteasome system
The chemical reactions and pathways resulting in the breakdown of misfolded proteins in the cytoplasm, which are targeted to cytoplasmic proteasomes for degradation.
Identifier: GO:0071629
Synonyms: cytoplasm-associated proteasomal ubiquitin-dependent protein breakdown; cytoplasm-associated proteasomal ubiquitin-dependent protein catabolism; cytoplasm-associated proteasomal ubiquitin-dependent protein degradation; ubiquitin-dependent catabolism of misfolded proteins by cytoplasm-associated proteasome
Parent terms: is a proteasome-mediated ubiquitin-dependent protein catabolic process; is a cytoplasm protein quality control; part of cellular response to misfolded protein
